GO term: protein localization to phagophore assembly site
Species: Saccharomyces cerevisiae S288C
Database: Gene Ontology annotations
Description: Any process in which a protein is transported to, or maintained at, the phagophore assembly site (PAS).
Identifier: GO:0034497
Synonyms: protein localisation to phagophore assembly site; protein localization to PAS
Parent terms: is a intracellular protein localization; part of autophagosome assembly
Aspect: biological process
Evidence codes: IBA biological aspect of ancestor; IDA direct assay; IGI genetic interaction; IMP mutant phenotype

Genes annotated directly (18):
- ATG23 (Atg23p): involved in, IMP PMID:17135291
- ATG11 (autophagy protein ATG11): involved in, IDA (has input ATG29) PMID:23858448; IDA (has input VAM7) PMID:26774783
- HSV2 (phosphatidylinositol-3,5-bisphosphate binding protein HSV2): involved in, IBA
- YPT6 (Rab family GTPase YPT6): involved in, IMP (part of cellular response to nitrogen starvation; part of cellular response to heat; has input ATG9) PMID:27462928; IBA
- ATG8 (ubiquitin-like protein ATG8): involved in, IMP (has input ATG3) PMID:25680528
- YPT1 (Rab family GTPase YPT1): involved in, IMP (has input HRR25) PMID:26195667
- TRS85 (Trs85p): involved in, IMP PMID:20375281; IMP (has input ATG8) PMID:23129774; IMP (has input ATG14) PMID:23129774; IMP (has input YPT1) PMID:23129774; 2 more
- ATG13 (serine/threonine protein kinase regulatory subunit ATG13): involved in, IGI with ATG11 PMID:23509291; IBA
- ATG18 (phosphoinositide binding protein ATG18): involved in, IBA
- ATG29 (Atg29p): involved in, IDA (has input VAM7) PMID:26774783
- TRS33 (Trs33p): involved in, IGI with TRS85 (has input YPT1) PMID:27672095
- ATG27 (Atg27p): involved in, IMP PMID:17135291
- ATG21 (Atg21p): involved in, IMP (has input ATG8) PMID:15155809; IMP PMID:25691244; IMP (has input ATG8) PMID:25691244; IBA
- ATG17 (protein kinase regulatory subunit ATG17): involved in, IDA (has input VAM7) PMID:26774783
- ATG9 (autophagy protein ATG9): involved in, IMP (has input YPT1) PMID:23129774; IBA
- ARL1 (Arf family GTPase ARL1): involved in, IMP (part of cellular response to nitrogen starvation; part of cellular response to heat; has input ATG9) PMID:27462928
- VAC8 (protein anchor VAC8): acts upstream of or within, IMP (happens during cellular response to nitrogen starvation; has input ATG13) PMID:32508216 | involved in, IMP (has input ATG11) PMID:34893607
- VPS1 (dynamin-like GTPase VPS1): involved in, IMP (part of autophagosome assembly; part of autophagy) PMID:37060997
